hypertensive encephalopathy
Homo sapiens, Rat Genome Database disease ontology annotations

Brain dysfunction or damage resulting from sustained MALIGNANT HYPERTENSION. When BLOOD PRESSURE exceeds the limits of cerebral autoregulation, cerebral blood flow is impaired (BRAIN ISCHEMIA). Clinical manifestations include HEADACHE; NAUSEA; VOMITING; SEIZURES; altered mental status (in some cases progressing to COMA); PAPILLEDEMA; and RETINAL HEMORRHAGE.

Identifier: DOID:9427
Parent terms: is a intracranial hypertension
Child terms with annotated genes: Posterior Leukoencephalopathy Syndrome (1)
Evidence codes: ISO sequence orthology

Genes annotated directly (2):
- BDNF (brain derived neurotrophic factor): treatment, ISO PMID:24730417
- PPARA (peroxisome proliferator activated receptor alpha): ISO PMID:20671072

Further genes annotated to more specific terms (1):
- TGFB1 (transforming growth factor beta 1)
